hsa-miR-371a-5p
Homo sapiens, ENCORI (starBase), predicted sites supported by Argonaute CLIP-seq

Targets (1776):
CADM2, STK11, LRRC47, CD2AP, RSF1, ZBTB6, SPATA2, PPP1R16B, ST3GAL2, MPEG1, SNRPA, FCHO2, SLC71A1, ZDHHC2, ERP29, PPT1, TRAM2, EXOC5, KIAA1671, F11R, EIF4A2, LBH, ZNF345, SNTB2, WDR1,
RPL37A, PABPN1, ZKSCAN1, GOLGA4, REST, AEN, TRA2B, CPD, PACSIN2, MIB1, ATP2C1, SMAD3, RBBP4, ATP6V1D, RIDA, CDC42, HIPK3, MDM4, ARFGEF2, LIN7C, UTP20, PAFAH1B1, ARSB, NDST1, ZNF276,
SEPTIN11, TOP2A, ZSCAN9, SCOC, NR5A2, MSL2, CCDC117, RNF43, HNRNPC, ZNF543, RASSF5, APC, TPM4, AZIN1, FOXN3, HOPX, SAMHD1, PPP2CB, ITPKB, NF2, AHI1, CAMK4, SH2B3, SARAF, SPP1,
AC000093.1, AMMECR1, ATP6V1C1, TGIF2, FBXW7, HES1, RCC2, ETV5, SPN, NR4A2, GXYLT1, MAST3, ZNF789, ATCAY, ZNF490, SLC6A6, GLO1, USP8, PRKACB, SLC39A10, ARRDC3, ARL2BP, FAM171A1, PADI2, FRS2,
SPATS2, PIP4K2B, PCLAF, SMIM15, LSM14A, LIMA1, EFCAB14, SMARCC1, COL1A1, PGM2L1, GCN1, NT5DC1, SMAD1, DNAJC16, ENAH, TNRC6A, H2AZ1, BCORL1, DDX18, PLEKHB2, DKK3, PTPA, RBFOX2, ZNF772, ALPK3,
MMGT1, ADAMTS1, LMO7, PTPRE, DENND4C, VMA21, DIS3, C3orf38, PALD1, PRP4K, JAK2, TLR4, MAGT1, RASAL2, ATP8B2, TPT1, TIMM29, TIMM13, UBN2, ZBTB41, CAND1, YPEL2, REEP3, KIF3B, APOOL,
CCNJ, BACH1, ATF3, VPS50, PCDH7, TIMP3, TNFRSF10B, FRMD3, RSRP1, AC107871.1, EDEM1, DERL1, PPAT, CNTN1, ARCN1, SEC61B, IRF2BP2, ZNF367, EPB41L2, AC027644.4, MPHOSPH9, CREB3L2, TNS1, BICRA, C21orf91,
ZNRF1, MAFG, TUBB2B, VPS35, KHDRBS1, TET3, MTR, ZNF264, OGA, PIP4K2A, ATP6V1A, SLAIN1, RHNO1, LPAR3, STAU1, CDC42EP3, FAM204A, ECHDC1, RRS1, HECW2, GPX1, SLC26A2, ORC1, UBA52, XPO1,
ZNF24, MAPK1IP1L, EOGT, PCDH17, C1orf52, RPS16, PAPOLA, TMEM64, RAB40B, NUDT19, PAM, DOCK3, LRRC59, MSRB3, PRXL2C, PPIA, TMEM14A, ALG9, STAT1, AL049629.2, PARG, PRELID3A, TRIM44, ADD1, CSRNP1,
EIF1AD, MS4A1, RAB3IP, PJA2, TMEM106B, KIAA1549L, TXNIP, GNAI2, SLC31A1, DNAJC10, TMED10, MCL1, PTPN11, TSPYL4, KCTD9, ZNF516, EIF1B, BRI3, CACUL1, TMEM248, RAP2C, PSEN1, SCD, FGF5, CCDC90B,
ERI1, CREB1, CS, MYO6, ATP8A1, DLAT, UNC80, TSR3, GALC, WSB1, RPL23, TRIM36, TIPIN, CLN6, MZT1, ASH1L, GPR63, SDF4, SENP1, DROSHA, PDGFRB, YIPF6, SNX24, YAF2, SHC1,
UBE2V2, ZNF736, SUCO, ZNF225, METTL2B, MMS22L, UNC13A, TEAD1, AL135905.2, SKP1, HIC2, SLC30A5, PCNA, CNPY3, MRI1, TOMM70, ANGEL2, KBTBD6, CGGBP1, ARSJ, NLK, RAB5A, CCNG1, RBAK, NUBPL,
SRSF6, TTL, GSTCD, RTKN, PROCR, TFRC, LATS1, RPS6KA2, ACSL4, ALDH3A2, BCL2, PCMTD1, CDR2L, ZNRF2, MCFD2, MAP3K1, UBN1, RNF141, PPP4R3A, ETNK1, IFNAR2, OTUD4, SS18, RMND5A, FLRT2,
SESN2, RPL28, CEP43, NEK7, ELOVL7, ZSWIM1, CCP110, VPS13C, AC008012.1, UNC119B, RNF144A, VDAC3, TPGS2, GORASP2, GABPA, USP31, SCAMP1, TCF4, PCMTD2, IL6ST, SEC62, GNG12, WBP11, UBE2B, RMI2,
HMBOX1, THBS1, FNIP1, SPPL3, SEPTIN2, KIDINS220, PSMG1, ETS2, TMEM128, EID2, TBCB, NXPH1, SOX5, CD274, ZC3H7A, RAB33B, GUCD1, EDA, ZFP69B, IGF2BP3, AC118553.2, CCNY, LPL, MSH6, RIT1,
RPL13A, PURB, DCN, ZNF248, NID1, KPNA1, TYW3, PHF20L1, TRAK1, RAI1, PAICS, COL4A1, PI4K2A, CDC7, PDE4A, HMGA2, TGFBR2, LYPD3, FBXW2, ILRUN, APPL2, IKBIP, SMC1A, TKT, B4GALT6,
MPP7, CCL22, PTGFRN, RBM8A, KLF3, FDFT1, PAK2, IDS, SETD5, SDE2, RELL1, MBD2, SLC46A3, ACD, ZBTB44, GNB4, MEGF10, CFL2, LONRF2, MAP3K20, AGPAT5, SPSB1, FAS, GSR, METAP1,
LOX, MIMS1, ATP5MG, DDX42, MALL, ZC3H8, M6PR, CUL1, CBX1, GLB1, GPSM2, SPAG9, ATP1A2, CEBPZOS, C2orf69, FNDC3A, SORT1, KLHL15, GART, GNAS, CSGALNACT2, ZNF253, CDCA5, DSN1, PPIB,
G3BP1, MRS2, SRP9, KHNYN, VGLL4, STOM, CXCL2, MMAB, GIMAP5, PCSK6, SKA3, BCLAF1, KCTD12, MPDU1, CASP7, NT5C2, DYRK2, CAMK2G, QSER1, TOR3A, MACF1, ATP11C, FBP1, LRRC45, ATPAF1,
ATXN7, TRIM33, FLI1, BCL9, CCNL2, TNPO1, EPS15, CHSY1, PDSS2, CD59, AFDN, PPP3CA, KPNA3, TARDBP, CHML, GOT1, LRRK2, ZBTB34, SLC25A24, SH3BGRL2, RPL26L1, RBPMS, DNER, CHMP1B, HSP90AA1,
NASP, TMTC3, PALS1, NEO1, SFSWAP, SYT11, CCDC186, PTP4A1, PANK3, PTPRB, SIX4, SNX18, NHLRC2, ETV1, GPALPP1, NUAK1, ATP6AP2, ARPC2, RPF2, E2F2, PTBP3, TMA16, MRPL35, PHF5A, HEATR3,
EEF2K, E2F7, CNOT6L, CELF2, TMEM87B, SEC14L1, ERMN, RBMS1, PCGF5, ZXDB, ACVRL1, ALKBH5, AIF1L, TMEM123, SNX16, PLEKHH1, DORIP1, TPRG1L, SKP2, TMF1, STX2, COL9A3, ATAD2, BCAP29, SERF2,
VDAC1, SCAF8, PDCD6-AHRR, PDXK, HOMEZ, MBLAC2, PRKCE, BICD2, MARVELD2, GNS, SSH2, ZNF107, SLC20A1, ZDHHC9, C3orf70, LMLN, TRMT112, PEG10, UBFD1, GATA2, ATG2B, SOWAHC, SHTN1, KCNAB1, MRFAP1,
DMD, TBCC, BPNT2, WASHC4, SLITRK6, MFAP3L, CTDSPL2, SERPINB8, IBA57, USP37, HIGD2A, ZHX1, DRG2, SNIP1, UBE2Q1, CDC6, MARCKS, BLOC1S5-TXNDC5, CSRNP3, LAMP1, SH3PXD2A, HSD17B11, MAF, SF1, AC124312.1,
ZC3H12C, SLC1A3, EBI3, ZNF713, NFAT5, TECPR2, CALML4, DSG2, CCDC50, NCEH1, TET1, SLC38A1, YME1L1, ESR1, FXN, ABI1, RNF44, UBE2W, NCOA3, TATDN2, OAT, HIF1A, CDKN2B, GTF2E2, ITGB8,
ZNF207, KRAS, SOCS5, LGALSL, PTGR3, HACD2, NUDCD3, STK40, CPEB4, VPS37C, CANX, SCP2, RERE, CCNC, TENT4A, DOCK10, OCIAD1, TTC33, ZDBF2, KDM5B, AHR, MYO10, ERAP1, PLPP3, RC3H2,
ZNF737, SIKE1, TRPS1, KIF5B, RAP2B, COX15, SELENOI, ZKSCAN5, ZNF146, SETD1B, SINHCAF, DDX55, OTULINL, CDH5, ATP8B1, NCOA7, MRPS22, ANKRD17, KCTD10, HLTF, SWSAP1, BCL2L2, SERINC3, PPTC7, ABL2,
TTC3, GALNT4, OAZ1, MKRN1, CLDN1, MYCN, ZMYM2, CRKL, TLCD3A, UBR7, POC1B-GALNT4, GPR37, MGAT2, EIF4EBP2, SNUPN, VHL, FAR1, ERC1, PI4K2B, BORCS7-ASMT, SYDE1, TIPRL, PCGF3, AGAP3, TMED5,
ATF5, EAF1, RPS6KB1, TET2, ADCY9, BTBD7, CCT3, OPN3, PDP2, ADCY7, EPHA7, MBNL1, FAM107B, PPP1R12B, ZHX3, ZYG11B, NPPB, GABRA4, ZFY, ARPP19, RSBN1L, SLC35F2, AC008695.1, CARD8, GLUL,
MSMO1, FBXL18, RNF38, ZNF776, TMEM39B, ATP6V0A2, SORBS2, TRNT1, FNBP1, MPZL1, SHLD2, RABEP1, YOD1, GOLM2, MED13L, SLC40A1, MBNL2, SP1, MYCT1, ZNF644, ST13, CDCA8, COL1A2, SEPTIN8, ZNF518B,
RORA, CYBRD1, ELL2, ARMCX5, CDH1, DNAJB4, NIBAN1, FOXK1, ZNF706, MTMR9, GABARAPL2, PI15, SLC39A14, AC010422.6, CDC50B, USP33, CAMSAP3, FLCN, IGFBP3, LMBR1, ACTG1, RNF207, CASZ1, HACE1, MFHAS1,
KSR2, ATP5F1A, PTEN, TAX1BP1, RCAN3, BAZ1A, ITPRIPL2, ATG12, TNKS, NPLOC4, ZNF609, ERLIN2, ARFGEF1, PEDS1, GPT2, SREK1, MRPS16, EIF2S1, AL445685.3, SLC16A1, VPS26C, CELF1, ATL3, FAM107A, TK1,
REL, WNT5A, KDM4B, MDM2, NCOA6, CNOT6, KCTD20, ZNF136, ATP13A3, SYT4, RB1CC1, ADAM10, DNM3, ARHGAP12, CCNT2, PIK3CD, RALGAPB, BRD8, AP2B1, ZFP36L1, SF3B6, SLC35E1, ALG10B, ARHGAP5, SIRAL2,
GPRASP1, UHMK1, SMAP1, YLPM1, NUP50, ZBTB5, SLC7A11, RNF145, LAMTOR3, TNFRSF21, ZNF12, POT1, RAB7A, TENT5A, NUDT16, FBXL5, LPP, PPRC1, ARPC5, SLC35F6, FBXO38, GMFB, SURF4, FAABTP, XRN1,
SACM1L, THAP6, TJAP1, MIER3, TRAPPC10, GK5, DUSP3, BLOC1S6, CDC42SE2, KTN1, GNA13, AC244197.3, RASSF8, CLIC4, TGFBR1, PSD3, HSDL1, ZNF518A, SPRTN, ATP9A, RBSN, CCDC6, RASSF2, VANGL1, SLC23A2,
FOXO3, GLRX2, LRP6, B2M, ARHGAP35, KIF5C, GNG2, ZMYM1, PLEKHH3, DIP2C, PIK3C2A, GOLM1, AKAP12, CIAO1, GIT1, ADAM19, SEPTIN5, ILF3, HLF, YY1AP1, FRMD4A, CDK12, HACD3, TRIM25, SELENOS,
MTX3, DPYSL5, MACC1, VGLL3, RREB1, CDC73, PRKAR1A, PIP5K1C, MON2, ZFX, ELK4, EIF2AK2, BTG2, EIF2S3, TSPYL1, UFM1, FYTTD1, EPG5, FAM20B, LRPAP1, GHITM, PKN2, MTURN, KLF5, MTAP,
AC132217.2, CAPRIN1, FTO, CLASP2, RABL3, TNRC6B, CNOT11, RIMKLB, CCNE1, KIF3A, MRPS7, TRIM37, GRIA2, CKS2, EIF5, KDM2A, PPP2R1B, GPR107, GPRASP2, NCBP2, INSIG1, PPP1R2, PKDCC, ZNHIT6, FRMD6,
CRTAP, ZC3H6, BRD2, EVI5, ADNP, RANBP6, ACTR3, TULP4, BUD23, TSPAN13, PCBD2, USP7, UBXN2A, FKBP4, BAMBI, EEIG2, PSIP1, RANBP1, FLVCR1, BZW1, MCMBP, IL21R, GMEB2, TNFRSF10D, SRRM1,
TMEM203, BMPR2, SLC30A6, CDIP1, CALM3, FOXG1, IGF2R, SRSF1, PPM1A, ESRP1, DCUN1D4, PNP, SLC25A36, NCOA1, SRPK2, BLOC1S2, HP1BP3, SSX2IP, SEC24A, SEPTIN7, SMG7, LPGAT1, SLC38A9, HNRNPH1, TP53,
TOMM20, DCAF17, SEMA3D, NEGR1, DPP4, TBL1XR1, TLL1, PCF11, YWHAB, TRAK2, CEMIP2, FBXL20, TBPL1, CALU, ZHX2, AFG2A, ARID2, TOGARAM1, UTP14C, CNTN2, CSNK1A1, BTLA, AMOT, UBE2Q2, ANKRD52,
AFTPH, CAMKK2, CCDC47, ABCC3, STAMBP, GPRC5A, RPE, SYVN1, KPNA6, ZNF768, SPDL1, HNRNPLL, DZIP1, CNTNAP4, CAP1, TMEM184A, CAVIN1, LMTK2, ASAP2, MTMR4, PSMD12, CMTM6, RAP1A, SELENOT, SV2B,
ZNF607, PELP1, COQ7, BRPF3, SRSF2, KDM5A, HIPK1, ZNF320, CAV1, APOLD1, SUZ12, NSD1, GJC1, USP20, RC3H1, PHAX, MPPED1, TMED4, TDG, LARP4, CPLX2, WDR36, NIBAN2, ATF7IP, MKLN1,
SIGMAR1, PLPBP, PKMYT1, UTP11, RYR2, MCRS1, ICMT, EPHB4, MET, UNKL, MGAT4A, KDM3A, PABIR2, ARHGEF18, EPM2AIP1, PPP6C, MATR3, HIF1AN, SPINT2, ASAP1, TMEM9B, IFT70A, HSPA2, CASP2, ACP1,
BLCAP, RUNX3, LRP8, FSTL1, MIOS, CPSF7, CMBL, FNDC3B, CDKN1A, DR1, BCL2L2-PABPN1, KLHL42, RBM14-RBM4, MYSM1, COX18, COG1, NABP1, CTSS, SEC23A, CTNND1, YTHDF1, RAPGEF5, NUP42, NPAS2, TSN,
DDX3X, TRUB1, TLCD5, DEK, FZD4, EDEM3, ARHGAP32, CNOT7, TCP11L1, ZNF28, BRCC3, VLDLR, BLOC1S5, MAPK1, FBXO3, TOR1AIP1, CDK1, EIF1AX, MED1, LRBA, DNAJB12, FAM111A, DTX3L, DCAF7, RNF146,
SRSF3, DAZAP2, CLDN12, RUNX1, PTX3, DEPDC1B, DTL, NOVA2, ACSL3, UNG, SLC12A2, ARFIP1, TMEM33, CHP1, TRIM59, PHB2, PITPNA, SLC30A7, MDK, SYPL1, PDE12, NR2C2, PAPSS2, ANKS1A, SFMBT2,
CITED2, SPRED1, XPOT, PDHX, ARHGEF12, TFG, SIAH1, PUM1, GANAB, SGPL1, EIF3J, LMO3, FBXW11, RAPGEF6, KMT2A, MAPKAPK2, PELI1, RCN2, ZNF714, F3, CR2, PHTF2, SOX2, AL139011.2, USP22,
CHST10, ABI3BP, PLXNA2, NDFIP1, WDR44, PCGF6, HOXD1, EMP1, DUS4L-BCAP29, TRAM1, DCAF16, FBXO28, TSEN15, FAM114A1, BCL11A, SCAF11, FOXN2, PFKFB3, CCNI, C4orf46, TRIM11, SLC25A37, QARS1, SLC2A4RG, HNRNPK,
NDUFA9, APEX1, CBL, GSKIP, BECN1, ZSWIM4, SSR1, LDLR, MEX3C, EGFR, AP000781.2, GJA1, WWTR1, CDC37, G3BP2, DDX17, TEX261, WDR76, RNF10, IRF4, EEA1, SKA2, C5orf24, ZNF664, RALA,
SLC35F5, MSN, SPRY4, DDX21, OLFM3, SLC9A6, CRNKL1, SLC16A3, ARF4, GOLPH3L, MRPL19, PCDHB9, CDS2, OTUB1, TAF5L, MAZ, ZBTB38, RBM4, CBX5, WAC, GPATCH2L, FKBP1A, AGL, TRIAP1, NTRK2,
H1-0, GRSF1, TACC1, FAM168B, WDR82, NME4, JPT2, NFE2L1, LDLRAD3, WDR37, HNRNPA2B1, CHST3, RBPJ, ATMIN, DBR1, PRKCI, SMAD7, PIM3, PRPF40A, DNAJB6, LRIG1, C11orf24, SPIN1, ABCC4, CDK6,
CANT1, NIN, XPNPEP3, L2HGDH, CCDC93, NEXN, SELENOH, RNF125, SEL1L, ZNF805, LAMC1, SERPINB9, FOXJ3, HSPA4, SOS2, TMEM41B, RAPGEF2, GRWD1, H2AZ2, RGMB, PPP1CB, TMEM65, PARVA, TMED9, ABI2,
SLC7A2, BTBD1, VCF1, ZNF503, ZDHHC18, CREBL2, OTUD7B, ASCC3, LAMP2, TMEM184C, E2F3, TARS1, RFK, RIMS1, UBE2G1, ABHD2, ARID5B, ZNF217, PMEPA1, SMAD9, UBE2K, AKAP13, TM9SF3, C8orf33, BCL7A,
EXOC1, POLR2M, ALG11, DCAF8, CELSR3, ATG14, ACOX1, SIPA1L3, SLAMF6, FKTN, SRSF10, TFPI, ZNF281, PLP2, KIF2A, MFN1, ELF1, ACTR2, VAMP3, PHC3, IGF2, KMT2D, MTA2, TXNDC5, BCAP31,
UHRF2, CEMIP, BAZ2A, TMEM38B, PGAP1, SENP2, TIGAR, PPP1R15B, GLOD4, TRIM22, SOX9, FURIN, CTR9, DCUN1D5, CAMK2A, REXO1, MIGA1, CUL4A, BCOR, MXRA7, SUMF2, PEX19, HAUS3, KRR1, ZXDA,
CD34, PLAU, SFRP1, CHST14, SRD5A1, PBRM1, KPNA4, NARS1, PHF2, MORF4L2, TMTC4, HSPB8, KCTD16, EIF4G2, CDK17, IVNS1ABP, ITGAV, SLC71A2, RFFL, ARPIN, TOR1AIP2, SCN2B, ATP2B2, FBXL3, LMNA,
LYSMD3, CDK4, APH1A, SH3BP2, CREBZF, PMAIP1, RGS4, SLC30A1, CRIP2, RPRD1A, CLPTM1L, RNPS1, BIRC3, RAPH1, TMED2, UBE2N, STC1, HDGFL3, NUFIP2, EIF4H, MAP2, TMEM129, FGG, ZCCHC24, ASPH,
IMPA1, INSR, NEBL, TRIB1, NUP155, CCSAP, FAM91A1, RAB5B, DST, YES1, STX6, ZNF618, OTUD5, NUS1, LYRM7, PPP1CC, XIAP, BCL2L1, GRAMD2B, MINK1, DKC1, VCP, CEBPB, KLHL13, BACE2,
HPSE, WNK1, LRATD2, FAM222B, TMEM181, CD47, SPTBN1, BNIP3L, PHLPP2, FAM76B, VPS37A, UBQLN2, CWF19L1, KLHDC10, CNOT2, SV2A, ADIPOR2, KATNBL1, SNX30, MAPK14, UHRF1, AASDHPPT, AAMP, ANP32A, PLS3,
PXYLP1, LRCH3, PAIP2, POMK, CSDE1, ADRB2, KIAA1191, SIK1, RAB11A, PPP3R1, RAD21, OTX1, REV3L, CXCL12, NUP58, IMPACT, INSIG2, TANC1, KDELR1, MED20, WWP1, HECTD4, ACTN4, SELENOF, BUB3,
SGTB, AMIGO1, GSE1, BRK1, EXTL3, ATOX1, CASP8, KCTD3, RNF19A, MAPRE1, TP53I11, STAU2, LARP1, AAK1, STK4, MN1, SH3PXD2B, YTHDF3, SRSF12, SMCHD1, ZBTB39, KLHL28, GSK3B, PLXNB2, PTBP1,
BLTP3A, CLN8, TES, PPIL4, SNRNP200, SCN2A, AP1S1, SLC37A3, SERTAD2, CCT6A, AS3MT, SLC4A3, HBS1L, LNPEP, OSTF1, PUM2, TMEM245, GPR180, PRKDC, IREB2, OGT, LBR, ITPRIP, NOLC1, RAP2A,
HEATR5A, IPPK, TOX4, SNX17, SEZ6L, BAZ1B, DENR, MCM7, S1PR1, SAR1B, IGF1R, KHDC4, TUBGCP3, LITAF, SP2, ARFGAP2, ZBTB33, BTF3L4, IP6K1, TIMP2, NFATC2IP, DPYSL2, SQLE, CSNK1E, RAD23B,
GAS1, MYO5A, APPL1, KIF13B, RTN3, R3HDM2, ATP5PB, JAG1, TNFSF9, RAB6A, FOXO1, HYOU1, RBM15B, SEPTIN10, BST2, PRR7, ELAVL2, POLR1F, WDFY1, KMT2C, GNB3, SMAP2, KMT5B, SHE, CALCOCO1,
PRKAA1, ARHGAP28, ZCCHC14, ZNF652, NHLRC3, MTPN, RLIM, GPN3, RPL37, LDLRAP1, TBC1D2B, RPL15, ZKSCAN8, NKD1, ZFP36L2, PGR, AFF3, ZNF770, PAFAH1B2, SOX4, NFATC3, COPS4, TRAFD1, PPP2R5C, JADE1,
SLC38A2, MYH10, NUDT11, MYO1C, ITSN2, VCPKMT, CCDC32, DCBLD2, KLF9, ZNF468, SHPRH, LIN28A, NSD2, DUSP7, SMAD5, NET1, TSPAN14, VCL, TOPORS, ITGB1, TMEM47, MLEC, TXNDC12, TMEM120B, SPTSSA,
CPS1, ZC3H4, VAPA, TMEM263, GIMAP1-GIMAP5, AGRN, ARHGAP25, SBF1, RRP15, LCOR, TSLIG2, ABCA1, NCAM1, ELOVL5, RBBP5, RND3, INPP1, DUSP1, QKI, ELMOD1, TGOLN2, RAB18, MTFR2, CERS2, ARL10,
SNX4, CETN2, COX20, COQ9, TP53INP1, MOSPD2, PDE2A, SLK, RNF103, RABGEF1, ACVR1B, AHRR, TRNP1, APOL2, RDX, RICTOR, SEMA4C, MTHFD2, ZMPSTE24, PPIF, CLNS1A, TOB1, NPTX1, HNF4A, VMP1,
GASK1B, YAP1, BTG3, DBT, NRAS, SCD5, DDX46, PDE4D, PLEKHA1, TIA1, EPN2, SH3BP4, DCP2, CDK16, MME, PPP4C, NDOR1, PHF10, PCYOX1, ZC3HAV1, SEC22C, FER, STAM2, PLAGL2, MFN2,
AC002310.4, ARIH1, RNF169, AK9, RECQL, YKT6, BRWD1, CD93, GPI, SLC43A3, ZIC2, C1orf216, SNRNP48, MXD1, FYRD1, SYNJ2BP, IGFBP5, SORL1, EPN1, PTAR1, USP3, IPO9, SPARC, HNRNPF, NAA50,
PDK4
